Organism: Danio rerio
Source: FishEnrichr library GO Biological Process GeneRIF
Set type: genes linked to the term through PubMed papers that mention both

Genes (11):
- LOC101885606 (uncharacterized LOC101885606)
- cbfb (core-binding factor subunit beta)
- nomo (nodal modulator)
- irf8 (interferon regulatory factor 8)
- runx3 (RUNX family transcription factor 3)
- smad3a (SMAD family member 3a)
- spi1b (Spi-1 proto-oncogene b)
- sox2 (SRY-box transcription factor 2)
- 192346
- tp53 (tumor protein p53)
- clocka (clock circadian regulator a)

Gene set: regulation of transcription regulatory region DNA binding (GO:2000677)
